Organism: Homo sapiens
Source: Harmonizome dataset GO Biological Process Annotations 2015
Set type: biological process

Genes (48):
ADA, ADA2, ALAD, ALAS1, ALAS2, AP3D1, APRT, ASIP, ATP5IF1, CITED1, COX10, COX15, CPOX, CTNS, DCT, DDT, FECH, FXN, GART, GMPS, GPR143, HMBS, HPRT1, IBA57, MAPDA,
MC1R, MYO5A, NFE2L1, OCA2, PAICS, PMEL, PPAT, PPOX, PRPS1, PRTFDC1, SHMT1, SLC11A2, SLC25A38, SLC25A39, SLC45A2, SOX2, TMEM14C, TRPC1, TSPO, TYR, TYRP1, UROD, UROS

Set: pigment biosynthetic process
The chemical reactions and pathways resulting in the formation of a pigment, any general or particular coloring matter in living organisms, e.g. melanin. (Gene Ontology, GO_0046148)
Link: http://amigo.geneontology.org/amigo/term/GO:0046148
